# protein targeting to peroxisome (GO:0006625)

Organism: Homo sapiens
Source: miEAA, GO Annotations indirect mature

microRNAs (60):
hsa-miR-1207-3p hsa-miR-7113-3p hsa-miR-3135b hsa-miR-6864-3p hsa-miR-4700-5p hsa-miR-195-5p hsa-miR-129-5p hsa-miR-4731-5p hsa-miR-4667-5p hsa-miR-22-3p hsa-miR-193b-3p hsa-miR-4639-3p hsa-miR-580-5p hsa-miR-7106-3p hsa-miR-6887-3p hsa-miR-505-5p hsa-miR-935 hsa-miR-1304-3p hsa-miR-8089 hsa-miR-6752-3p hsa-miR-4662a-3p hsa-miR-155-5p hsa-miR-93-3p hsa-miR-3664-5p hsa-miR-6794-3p
hsa-let-7b-5p hsa-miR-4262 hsa-miR-30c-2-3p hsa-miR-3692-5p hsa-miR-4524b-3p hsa-miR-181b-5p hsa-miR-181d-5p hsa-miR-15a-5p hsa-miR-1292-3p hsa-miR-937-3p hsa-miR-124-3p hsa-miR-1915-3p hsa-miR-4286 hsa-miR-1182 hsa-miR-6764-5p hsa-miR-1287-5p hsa-miR-16-5p hsa-miR-3189-5p hsa-miR-320a-3p hsa-miR-4758-3p hsa-miR-3672 hsa-miR-181c-5p hsa-miR-31-5p hsa-miR-181a-5p hsa-miR-4524a-3p
hsa-miR-15b-5p hsa-miR-1-3p hsa-miR-8055 hsa-miR-5699-5p hsa-let-7c-5p hsa-miR-1913 hsa-miR-324-3p hsa-miR-149-5p hsa-miR-204-5p hsa-miR-221-3p
